# homogentisate 1,2-dioxygenase activity

Organism: Homo sapiens
Source: Gene Ontology annotations
Aspect: molecular function
Evidence codes: IBA biological aspect of ancestor; IEA electronic annotation; IMP mutant phenotype; TAS traceable author statement

Catalysis of the reaction: homogentisate + O2 = 4-maleylacetoacetate + H+.

Genes annotated directly (1):
- HGD (homogentisate 1,2-dioxygenase): enables, IMP PMID:8782815; TAS PMID:8782815; IEA; IBA

Identifier: GO:0004411
Parent terms: is a oxidoreductase activity, acting on single donors with incorporation of molecular oxygen, incorporation of two atoms of oxygen
